GO term: regulation of presynapse organization
Species: Homo sapiens
Database: Gene Ontology annotations
Description: Any process that modulates the physical form of a presynapse.
Identifier: GO:0099174
Synonyms: regulation of presynapse organisation; regulation of presynapse structure
Parent terms: is a regulation of synapse organization
Regulates: regulates presynapse organization
Child terms with annotated genes: regulation of presynapse assembly (30); regulation of terminal button organization (1)
Aspect: biological process
Evidence codes: IEA electronic annotation

Genes annotated directly (1):
- CACNA2D3 (calcium voltage-gated channel auxiliary subunit alpha2delta 3): involved in, IEA

Further genes annotated to more specific terms (30):
WNT3A, SLITRK3, LRRC4B, SNCA, SLITRK2, LRFN4, CBLN1, LRFN3, FZD1, VPS35, LRRTM3, IL1RAP, LRFN5, IGSF11, NTNG2, GPC4, NRXN1, MIR431, GRID2, WNT7A, IL1RAPL1, EIF4G1, DKK1, IL1RAPL2, ARF6,
MDGA1, SLITRK1, APP, NLGN2, FARP1
